Disease: primary autosomal recessive microcephaly 3
Species: Xenopus laevis
Database: Alliance of Genome Resources disease annotations
Description: A primary autosomal recessive microcephaly that has material basis in homozygous or compound heterozygous mutation in the CDK5RAP2 gene on chromosome 9q33.
Identifier: DOID:0070286
Synonyms: CDK5RAP2-RELATED CONDITION; MCPH3
Parent terms: is a autosomal recessive primary microcephaly
Evidence codes: IEA electronic annotation

Associated genes (1):
- cdk5rap2.L (CDK5 regulatory subunit associated protein 2 L homeolog): implicated via orthology, IEA based on CDK5RAP2 (Hsa)
